Gene set: Lassa mammarenavirus L protein
Species: Homo sapiens
Database: Enrichr library Virus-Host PPI P-HIPSTer 2020
Set type: human proteins that interact, or are predicted to interact, with a virus or viral protein
Resource: http://phipster.org/

Genes (129):
HOXD3 DR1 MSN UBD NKX2-6 APC ESX1 RNF19B POU2F1 NKX2-2 CTNNA2 PROP1 EP300 DNAJB7 DUX4L2 TLN1 OTX2 YWHAG LHX8 TNNI1 GBX2 DNAJB8 MSX2 RSL1D1 RPL13AP3
DNAJC15 PSMD1 STAT1 ESR1 YWHAB STX1B ACTN1 NCOR1 DUX4L9 HMX1 YWHAE HOXC5 H2BC1 H2BC21 APP TTC36 MIXL1 FKBP8 DUX4L7 CAND1 DUX4L5 BRCA1 FN1 OTP HOXA1
MGST2 PXN HESX1 SIX2 RBL2 TTC32 YWHAH CREBBP ANHX HSPA8 NKX6-2 HGS AP2A1 DUX4L3 NKX2-8 CALM1 BAG3 MEIS2 HMX3 YWHAZ IRX4 CERS5 BAG5 RHOA PTK2B
SRC DMBX1 PPP5D1P ATM YWHAQ TNNI2 DBX2 SUMO2 RBL1 ADNP2 SOX2 ACBD7 TUBG1 UPF1 CDC27 DUX4 ABL1 CTNNB1 RPL35 SPTA1 TERF2 STAT3 STK25 PRRX1 DUX4L6
GOLGA4 CDK5 RAD23B GRB2 SNX32 STUB1 HSPA4 TCF7 KALRN HSPA5 VSX1 PEX5 DUX4L4 ACTN2 MEIS3P2 DUX3 UBC NKX2-5 SUMO1 TERF1 NKX2-4 EZR APOA4 SIX4 LIG4
RB1 ACTN4 PTK2 TLN2
